# ZNF397 (zinc finger protein 397)

Organism: Homo sapiens
Source: ChEA3 tissue library, hematopoietic
Content: genes co-expressed with the factor in samples of this tissue

Co-expressed genes (300):
CILP, GAPDHP60, SIX3, GJD2, HNRNPA1P54, AC011330.5, FGF8, CA5A, BTBD7P1, SEZ6, AC006509.7, SLC60A2P1, CXCL14, RP11-129I12.3, SLC24A2, SSTR2, RP11-93O17.2, PLCE1, EYA1, RP11-628J14.1, MRPL57P3, SLITRK2, DCD, PLA2G4C, GABBR2,
FAM107A, PCDHB1, CFAP251, MARCKSL1P2, CTD-2062F14.2, CAMK2B, ZBTB8B, OPRD1, DNASE1, HEPACAM, SHOX, CACNA1A, BTBD9, RAPGEF4, RP11-44M6.3, GPM6A, SHH, RBM22P2, SPATA17, PPARA, TSLIG3C, RP11-113I24.1, ANKS1B, AGPAT5P1, AC137527.2,
P2RX5-TAX1BP3, RP11-153F5.2, AC007557.5, TLCD2, CHST5, CTB-147N14.7, AC006335.10, DMWD, RP5-1193P9.2, GU182354.3, OR9G2P, IGHVII-62-1, AC063956.1, AC063956.2, CH17-184J24.5, RP11-17E15.1, RP11-529J17.5, RP11-483E23.12, RP11-536P16.11, FXYD6P3, RP11-627K11.5, AC005042.1, AC006499.9, AC007322.5, AC008622.1,
AC008641.1, AC011380.1, AC012363.1, AC016734.1, AC018902.1, AC022210.1, AC026449.1, AC055866.1, AC069499.1, AC073130.2, AC091304.1, AC098784.1, AC104581.1, AC105009.1, AC126407.1, AL049872.1, AL138751.1, AL158839.1, AL356135.1, AP001888.1, CR759815.1, CR847794.1, CT476828.15, CT476828.7, CT476828.8,
CTD-2031P19.4, GU182354.5, GU182358.3, HCG19P, IGHD1-1, IGHD1-14, IGHD1-20, IGHD1-26, IGHD1-7, IGHD1OR15-1A, IGHD1OR15-1B, IGHD2-21, IGHD4-11, IGHD4-17, IGHD4-23, IGHD4-4, IGHD4OR15-4A, IGHD4OR15-4B, IGHD5-12, IGHD5-18, IGHD5-24, IGHD5-5, IGHD5OR15-5A, IGHD5OR15-5B, IGHD6-13,
IGHD6-19, IGHD6-25, IGHD6-6, IGHD7-27, IGHV1OR16-2, IGHVIII-22-2, KRT18P53, NMTRS-TGA3-1, RP1-66C13.2, RP11-145M9.2, RP11-157B13.10, RP11-23E10.5, RP11-324E6.8, RP11-395E19.5, RP11-432M8.4, RP11-435I10.6, RP11-467N20.8, RP11-552E4.4, RP6-166C19.17, RP6-166C19.18, RP6-166C19.20, RP6-166C19.23, RPL41P5, TRBD1, TRDD1,
TRDD2, TRDD3, TSPY16P, USP9YP22, USP9YP24, WI2-1043J20.1, GS1-388B5.8, AC087651.1, TSPY21P, AC087499.8, RP11-105L10.1, CYP3A137P, CTD-2057D4.2, TRAPPC2P9, RP11-507A3.1, RP1-37N7.7, CT47A6, RP13-177J6.1, RP13-177J6.2, ELOCP13, TSPY18P, TSPY19P, KRTAP5-14P, CTD-2579N5.4, KRTAP9-11P,
CH17-223I5.7, DUX4L12, RP11-42I10.3, RP11-790L1.3, RP11-485B17.12, AC010154.2, RP4-608O15.3, AC009947.2, RP11-1236K1.11, AP000351.4, MTND5P22, AL135842.1, SLC25A1P2, RP11-492L8.1, RP1-202I21.3, RP11-568A7.1, RP11-564H18.1, KSR1P1, ELOCP10, ELOCP34, REXO1L4P, PRAMEF28P, RP6-166C19.12, RP6-166C19.13, RP6-166C19.15,
RP6-166C19.16, RP6-166C19.19, RP6-166C19.21, RPS27AP14, ZNF713, RP1-232L24.5, RP5-1014O16.9, ELOCP5, ELOCP4, TACC2, RP11-932O9.3, RP11-160K17.1, RP5-901A4.5, RP11-373F14.2, ANK3, RP11-700E23.3, GU182353.5, PLA2G12AP2, RP11-75A5.1, RP4-667H12.4, RP1-138A5.2, RP11-354K4.1, RP11-657G5.2, CTD-2194M22.1, RP11-726G23.8,
RP11-1437A8.7, RP11-23E10.7, USP9YP8, RP1-107N3.2, GU182355.5, RP11-167H9.1, RP11-144A16.4, RP1-209B9.2, AC004386.3, SCIN, RP11-475F14.1, RP11-521D12.4, GU182352.6, RP11-450H5.4, RP11-468N14.7, NEUROD2, RP13-34L8.8, RP11-468N14.8, ELOCP17, RP13-359K18.1, CTC-457E21.7, RP11-14J16.1, AC007274.5, RP3-393B19.1, RP11-121C1.1,
RP11-148O7.2, ELOCP11, ELOCP16, CELF4, MTCO3P46, MRPS17P3, AC009518.3, TRIM60P10Y, WBP1LP5, HLA-DQB3, TAAR7P, AC006445.1, RP11-510N19.3, NEUROD1, RCC2P2, IGHVIII-25-1, RP11-37O16.8, HLA-N, AC009121.1, RP11-366N18.2, RBM22P7, AC007274.2, NCALD, CTD-2331H12.9, HMGN1P34,
CH17-184J24.3, CH17-184J24.4, CH17-220P3.1, CH17-220P3.2, CH17-220P3.3, AL133475.1, PRR27, RP11-295P22.3, IGHD2OR15-2A, IGHD2OR15-2B, CRPP1, RP11-484M3.5, IGHVIII-5-1, RP3-499B10.3, TSPY17P, GAPDHP53, MTND1P1, EMP2, RPSAP48, IGKV3-34, DEFB117, RP11-575N15.1, RP11-380I20.2, REXO1L9P, ARL5AP1
